# positive regulation of heart rate (GO:0010460)

Organism: Mus musculus
Source: miEAA, GO Annotations mature

microRNAs (1):
mmu-miR-1a-3p
